Organism: Homo sapiens
Source: Harmonizome dataset PFOCR Pathway Figure Associations 2023
Set type: pathway

Genes (7):
GRB2, IGF1R, IRS1, MAPK14, MTOR, TSC1, TSC2

Set: PMC3187934__F2
Phosphorylation pathways adapted from KEGG (50)(51) (Pathway Figure Optical Character Recognition, )
Study: PMC3187934
Link: https://pfocr.wikipathways.org/figures/PMC3187934__F2.html
